abnormal stomach ph
Mus musculus (genes given as human orthologs), Harmonizome dataset MPO Gene-Phenotype Associations

anomaly in the function of the secretory and buffer systems of the stomach that control the relative acidity or alkalinity, as measured by the concentration of the hydrogen ion (Mammalian Phenotype Ontology, MP_0008004)

Link: http://www.informatics.jax.org/searches/Phat.cgi?id=MP:0008004
Set type: phenotype
Association: gene-phenotype associations from phenotyping studies of knockout mice
Measurement: association by various assays depending on phenotype

Genes (14):
- ATP4A (ATPase H+/K+ transporting subunit alpha)
- ATP4B (ATPase H+/K+ transporting subunit beta)
- CCKBR (cholecystokinin B receptor)
- GAST (gastrin)
- HRH2 (histamine receptor H2)
- IL6ST (interleukin 6 cytokine family signal transducer)
- KCNE2 (potassium voltage-gated channel subfamily E regulatory subunit 2)
- KCNQ1 (potassium voltage-gated channel subfamily Q member 1)
- MCOLN1 (mucolipin TRP cation channel 1)
- NKX6-3 (NK6 homeobox 3)
- PTGS1 (prostaglandin-endoperoxide synthase 1)
- PTGS2 (prostaglandin-endoperoxide synthase 2)
- SLC26A9 (solute carrier family 26 member 9)
- TRIM50 (tripartite motif containing 50)
